Organism: Homo sapiens
Source: Enrichr library Rummagene signatures
Set type: gene sets mined from supplementary tables of open-access papers
Resource: https://rummagene.com/

Labelled up (29):
- JPT1 (Jupiter microtubule associated homolog 1)
- NABP1 (nucleic acid binding protein 1)
- DYNC1LI2 (dynein cytoplasmic 1 light intermediate chain 2)
- KPNA2 (karyopherin subunit alpha 2)
- SQSTM1 (sequestosome 1)
- PAFAH1B2 (platelet activating factor acetylhydrolase 1b catalytic subunit 2)
- TXNIP (thioredoxin interacting protein)
- PTPRO (protein tyrosine phosphatase receptor type O)
- TMEM168 (transmembrane protein 168)
- RBL2 (RB transcriptional corepressor like 2)
- TWF1 (twinfilin actin binding protein 1)
- CMPK1 (cytidine/uridine monophosphate kinase 1)
- SERP1 (stress associated endoplasmic reticulum protein 1)
- PPP3R1 (protein phosphatase 3 regulatory subunit B, alpha)
- AMPD3 (adenosine monophosphate deaminase 3)
- CMTM6 (CKLF like MARVEL transmembrane domain containing 6)
- MAP3K12 (mitogen-activated protein kinase kinase kinase 12)
- RAD21 (RAD21 cohesin complex component)
- RUNX1 (RUNX family transcription factor 1)
- SH3BP5 (SH3 domain binding protein 5)
- MFN2 (mitofusin 2)
- BICD2 (BICD cargo adaptor 2)
- PITPNA (phosphatidylinositol transfer protein alpha)
- DNAJB9 (DnaJ heat shock protein family (Hsp40) member B9)
- MAPRE1 (microtubule associated protein RP/EB family member 1)
- ELOA (elongin A)
- ACSL4 (acyl-CoA synthetase long chain family member 4)
- STAT3 (signal transducer and activator of transcription 3)
- MAP3K8 (mitogen-activated protein kinase kinase kinase 8)

Gene list: PMC4557935-pone.0137461.s002.xlsx-Targets Of Up-Regulated miRNAs-Unnamed 2
Study: PMC4557935
